Organism: Mus musculus
Source: Mouse Genome Informatics, Mammalian Phenotype annotations of single-gene genotypes

Genes whose perturbation gives this phenotype (112):
- Zfp36l1 (zinc finger protein 36, C3H type-like 1): Zfp36l1<tm1Seb>/Zfp36l1<tm1Seb> PMID:17013884
- Drgx (dorsal root ganglia homeobox): Drgx<em1(IMPC)Mbp>/Drgx<+>; Drgx<em1(IMPC)Mbp>/Drgx<em1(IMPC)Mbp>
- Stag1 (STAG1 cohesin complex component): Stag1<em1(IMPC)Mbp>/Stag1<em1(IMPC)Mbp>; Stag1<em1(IMPC)Mbp>/Stag1<+>
- Arap3 (ArfGAP with RhoGAP domain, ankyrin repeat and PH domain 3): Arap3<tm1.2Sve>/Arap3<tm1.2Sve> PMID:20978237
- Ryk (receptor-like tyrosine kinase): Ryk<em1(IMPC)Mbp>/Ryk<em1(IMPC)Mbp>
- Mapk14 (mitogen-activated protein kinase 14): Mapk14<tm1Nbr>/Mapk14<tm1Nbr> PMID:10949032
- Six1 (sine oculis-related homeobox 1): Six1<em1(IMPC)Mbp>/Six1<+>
- Socs3 (suppressor of cytokine signaling 3): Socs3<tm1Wsa>/Socs3<tm1Wsa> PMID:11481489
- Slk (STE20-like kinase): Slk<Gt(BC0415)Wtsi>/Slk<Gt(BC0415)Wtsi> PMID:24868594
- Hsp90ab1 (heat shock protein 90 alpha (cytosolic), class B member 1): Hsp90ab1<Gt(pGT1.8geo)1Pgr>/Hsp90ab1<Gt(pGT1.8geo)1Pgr> PMID:10654595
- Rpl38 (ribosomal protein L38): Rpl38<Ts>/Rpl38<+>
- Gnptab (N-acetylglucosamine-1-phosphate transferase, alpha and beta subunits): Gnptab<em1(IMPC)Mbp>/Gnptab<em1(IMPC)Mbp>
- Cdh5 (cadherin 5): Cdh5<tm1.1Pec>/Cdh5<tm1.1Pec> PMID:10428027; Cdh5<tm1Pec>/Cdh5<tm1Pec> PMID:10428027; Cdh5<tm2Pec>/Cdh5<tm2Pec> PMID:10428027
- Mapk7 (mitogen-activated protein kinase 7): Mapk7<tm1Kda>/Mapk7<tm1Kda> PMID:12093914
- Pdgfra (platelet derived growth factor receptor, alpha polypeptide): Pdgfra<tm11(EGFP)Sor>/Pdgfra<tm11(EGFP)Sor> PMID:12748302
- Chuk (conserved helix-loop-helix ubiquitous kinase): Chuk<tm1Mka>/Chuk<tm1Mka> PMID:10195896
- Hacd1 (3-hydroxyacyl-CoA dehydratase 1): Hacd1<em1(IMPC)Mbp>/Hacd1<+>; Hacd1<em1(IMPC)Mbp>/Hacd1<em1(IMPC)Mbp>
- Tph2 (tryptophan hydroxylase 2): Tph2<em1(IMPC)Mbp>/Tph2<+>; Tph2<em1(IMPC)Mbp>/Tph2<em1(IMPC)Mbp>
- Ccdc186 (coiled-coil domain containing 186): Ccdc186<em1(IMPC)Mbp>/Ccdc186<em1(IMPC)Mbp>
- Fah (fumarylacetoacetate hydrolase): Fah<em1(IMPC)Mbp>/Fah<em1(IMPC)Mbp>; Fah<em1(IMPC)Mbp>/Fah<+>
- Tlk2 (tousled-like kinase 2 (Arabidopsis)): Tlk2<tm1.2Strc>/Tlk2<tm1.2Strc> PMID:28708136
- Prl7b1 (prolactin family 7, subfamily b, member 1): Prl7b1<tm1(KOMP)Vlcg>/Prl7b1<tm1(KOMP)Vlcg> PMID:26985002
- Ddx39a (DEAD box helicase 39a): Ddx39a<tm1b(KOMP)Wtsi>/Ddx39a<tm1b(KOMP)Wtsi>
- Wnt2 (WNT family member 2): Wnt2<tm1Bjw>/Wnt2<tm1Bjw> PMID:8951051
- Pdgfb (platelet derived growth factor subunit B): Pdgfb<tm1Cbet>/Pdgfb<tm1Cbet> PMID:10419690
- Ebf2 (early B cell factor 2): Ebf2<em1(IMPC)Mbp>/Ebf2<em1(IMPC)Mbp>
- Arnt (aryl hydrocarbon receptor nuclear translocator): Arnt<tm1Oha>/Arnt<tm1Oha> PMID:9398442
- Adamts1 (ADAM metallopeptidase with thrombospondin type 1 motif 1): Adamts1<em1(IMPC)Mbp>/Adamts1<em1(IMPC)Mbp>
- Pkd1 (polycystin 1, transient receptor potential channel interacting): Pkd1<tm1Ggg>/Pkd1<tm1Ggg> PMID:20862291
- Tcf21 (transcription factor 21): Tcf21<em1(IMPC)Mbp>/Tcf21<em1(IMPC)Mbp>
- Aff4 (AF4/FMR2 family, member 4): Aff4<em1(IMPC)Mbp>/Aff4<em1(IMPC)Mbp>
- Fbxw7as1 (F-box and WD-40 domain protein 7 antisense transcript 1): Fbxw7as1<tm1Opaz>/Fbxw7as1<tm1Opaz> PMID:16293765
- Birc6 (baculoviral IAP repeat-containing 6): Birc6<tm1Sjen>/Birc6<tm1Sjen> PMID:15485903
- Ncoa2 (nuclear receptor coactivator 2): Ncoa2<em1(IMPC)Mbp>/Ncoa2<+>
- Gab1 (growth factor receptor bound protein 2-associated protein 1): Gab1<tm1Wbm>/Gab1<tm1Wbm> PMID:10995442
- Itgav (integrin alpha V): Itgav<tm1Hyn>/Itgav<tm1Hyn> PMID:9827803
- Commd1 (COMM domain containing 1): Commd1<tm1Bvds>/Commd1<tm1Bvds> PMID:17371845
- Mllt10 (myeloid/lymphoid or mixed-lineage leukemia; translocated to, 10): Mllt10<em1(IMPC)Mbp>/Mllt10<em1(IMPC)Mbp>
- Ss18 (SS18, subunit of BAF chromatin remodeling complex): Ss18<tm1Adg>/Ss18<tm1Adg> PMID:16926188
- Ncor2 (nuclear receptor co-repressor 2): Ncor2<em1(IMPC)Mbp>/Ncor2<em1(IMPC)Mbp>
- Esx1 (extraembryonic, spermatogenesis, homeobox 1): Esx1<tm1Bhr>/Esx1<tm1Bhr> PMID:9806555; Esx1<tm1Bhr>/Y PMID:9806555; Esx1<tm1Bhr>/Esx1<+> PMID:9806555
- Atf2 (activating transcription factor 2): Atf2<tm1Sis>/Atf2<tm1Sis> PMID:10364225
- Notch2 (notch 2): Notch2<tm1Yha>/Notch2<tm1Yha> PMID:17359302
- Fosl1 (fos-like antigen 1): Fosl1<tm1Wag>/Fosl1<tm1Wag> PMID:11044407
- Ncoa6 (nuclear receptor coactivator 6): Ncoa6<tm1Pera>/Ncoa6<tm1Pera> PMID:12556486; Ncoa6<tm1.1Jkr>/Ncoa6<tm1.1Jkr> PMID:12446700
- Cited1 (Cbp/p300-interacting transactivator with Glu/Asp-rich carboxy-terminal domain 1): Cited1<tm1Dunw>/Y PMID:14673158; Cited1<tm1Dunw>/Cited1<tm1Dunw> PMID:14673158; Cited1<tm1Dunw>/Cited1<+> PMID:14673158
- Rb1cc1 (RB1-inducible coiled-coil 1): Rb1cc1<em1(IMPC)Mbp>/Rb1cc1<+>
- Rtel1 (regulator of telomere elongation helicase 1): Rtel1<tm1Pml>/Rtel1<tm1Pml> PMID:15210109
- Pax6 (paired box 6): Pax6<em1(IMPC)Mbp>/Pax6<em1(IMPC)Mbp>
- Esrp1 (epithelial splicing regulatory protein 1): Esrp1<em1(IMPC)Mbp>/Esrp1<+>
- Notch1 (notch 1): Notch1<tm1Grid>/Notch1<tm1Grid> PMID:10837027
- Fgd5 (FYVE, RhoGEF and PH domain containing 5): Fgd5<em1(IMPC)Mbp>/Fgd5<+>
- Maf (MAF bZIP transcription factor): Maf<em1(IMPC)Mbp>/Maf<em1(IMPC)Mbp>
- Ovol2 (ovo like zinc finger 2): Ovol2<tm1Sito>/Ovol2<tm1Sito> PMID:17573777
- Vegfa (vascular endothelial growth factor A): Vegfa<tm1Gne>/Vegfa<+> PMID:8602242
- Mab21l2 (mab-21-like 2): Mab21l2<em1(IMPC)Mbp>/Mab21l2<+>
- Slit2 (slit guidance ligand 2): Slit2<em1(IMPC)Mbp>/Slit2<+>
- Ccbe1 (collagen and calcium binding EGF domains 1): Ccbe1<em1(IMPC)Mbp>/Ccbe1<em1(IMPC)Mbp>
- Znhit6 (zinc finger, HIT type 6): Znhit6<em1(IMPC)Mbp>/Znhit6<+>
- Ssr3 (signal sequence receptor, gamma): Ssr3<tm1Ryn>/Ssr3<tm1Ryn> PMID:21246656
- Pkdcc (protein kinase domain containing, cytoplasmic): Pkdcc<em1(IMPC)Mbp>/Pkdcc<em1(IMPC)Mbp>; Pkdcc<em1(IMPC)Mbp>/Pkdcc<+>
- Arhgap28 (Rho GTPase activating protein 28): Arhgap28<em1(IMPC)Mbp>/Arhgap28<em1(IMPC)Mbp>; Arhgap28<em1(IMPC)Mbp>/Arhgap28<+>
- Fgfr1op2 (FGFR1 oncogene partner 2): Fgfr1op2<em1(IMPC)Mbp>/Fgfr1op2<em1(IMPC)Mbp>
- Asb4 (ankyrin repeat and SOCS box-containing 4): Asb4<tm1.2Cpat>/Asb4<tm1.2Cpat> PMID:24586788
- Tmem38b (transmembrane protein 38B): Tmem38b<em1(IMPC)Mbp>/Tmem38b<em1(IMPC)Mbp>
- Ror2 (receptor tyrosine kinase-like orphan receptor 2): Ror2<em1(IMPC)Mbp>/Ror2<em1(IMPC)Mbp>
- Fuz (fuzzy planar cell polarity protein): Fuz<em1(IMPC)Mbp>/Fuz<em1(IMPC)Mbp>; Fuz<em1(IMPC)Mbp>/Fuz<+>
- Ada (adenosine deaminase): Ada<tm1Mw>/Ada<tm1Mw> PMID:25538227
- Ssr1 (signal sequence receptor, alpha): Ssr1<em1(IMPC)Mbp>/Ssr1<em1(IMPC)Mbp>
- Akt1 (Akt serine/threonine kinase 1): Akt1<tm1Hem>/Akt1<tm1Hem> PMID:12783884
- Zfp503 (zinc finger protein 503): Zfp503<em1(IMPC)Mbp>/Zfp503<em1(IMPC)Mbp>
- Hs6st1 (heparan sulfate 6-O-sulfotransferase 1): Hs6st1<tm1Kkm>/Hs6st1<tm1Kkm> PMID:17405882
- Ccdc25 (coiled-coil domain containing 25): Ccdc25<em1(IMPC)Mbp>/Ccdc25<em1(IMPC)Mbp>
- Pdgfrb (platelet derived growth factor receptor, beta polypeptide): Pdgfrb<tm1Sor>/Pdgfrb<tm1Sor> PMID:10419690
- Cacna1s (calcium channel, voltage-dependent, L type, alpha 1S subunit): Cacna1s<tm1.1(KOMP)Vlcg>/Cacna1s<tm1.1(KOMP)Vlcg>
- Bbs1 (Bardet-Biedl syndrome 1): Bbs1<em1(IMPC)Mbp>/Bbs1<em1(IMPC)Mbp>
- Hmox1 (heme oxygenase 1): Hmox1<em1(IMPC)Mbp>/Hmox1<+>
- Dhcr7 (7-dehydrocholesterol reductase): Dhcr7<em1(IMPC)Mbp>/Dhcr7<+>
- Mapk1 (mitogen-activated protein kinase 1): Mapk1<tm2Moga>/Mapk1<tm2Moga> PMID:14622137
- Stox1 (storkhead box 1): Stox1<tm1Rkl>/Stox1<tm1Rkl> PMID:33301424
- Fhod3 (formin homology 2 domain containing 3): Fhod3<em1(IMPC)Mbp>/Fhod3<+>
- Med1 (mediator complex subunit 1): Med1<tm1Jkr>/Med1<tm1Jkr> PMID:10747854
- Rgl1 (ral guanine nucleotide dissociation stimulator,-like 1): Rgl1<em1(IMPC)Mbp>/Rgl1<em1(IMPC)Mbp>
- Champ1 (chromosome alignment maintaining phosphoprotein 1): Champ1<em1(IMPC)Mbp>/Champ1<+>; Champ1<em1(IMPC)Mbp>/Champ1<em1(IMPC)Mbp>
- Slc12a5 (solute carrier family 12, member 5): Slc12a5<em1(IMPC)Mbp>/Slc12a5<em1(IMPC)Mbp>
- Tmcc2 (transmembrane and coiled-coil domains 2): Tmcc2<em1(IMPC)Mbp>/Tmcc2<em1(IMPC)Mbp>
- Nmnat2 (nicotinamide nucleotide adenylyltransferase 2): Nmnat2<em1(IMPC)Mbp>/Nmnat2<em1(IMPC)Mbp>
- Ddx3x (DEAD box helicase 3, X-linked): Ddx3x<tm1.2Lyou>/Ddx3x<+> PMID:27179789
- Fn1 (fibronectin 1): Fn1<tm4Hyn>/Fn1<tm4Hyn> PMID:17706958
- Mycbp2 (MYC binding protein 2, E3 ubiquitin protein ligase): Mycbp2<em1(IMPC)Mbp>/Mycbp2<em1(IMPC)Mbp>
- Tgfbr3 (transforming growth factor, beta receptor III): Tgfbr3<em1(IMPC)Mbp>/Tgfbr3<+>; Tgfbr3<em1(IMPC)Mbp>/Tgfbr3<em1(IMPC)Mbp>
- Klb (klotho beta): Klb<em1(IMPC)J>/Klb<em1(IMPC)J>
- Eef1d (eukaryotic translation elongation factor 1 delta): Eef1d<em1(IMPC)Mbp>/Eef1d<+>
- Bicc1 (BicC family RNA binding protein 1): Bicc1<em1(IMPC)Mbp>/Bicc1<em1(IMPC)Mbp>
- Comt (catechol-O-methyltransferase): Comt<tm1Kara>/Comt<tm1Kara> PMID:18469803
- Itgb8 (integrin beta 8): Itgb8<tm1Lfr>/Itgb8<tm1Lfr> PMID:12050137
- Kirrel1 (kirre like nephrin family adhesion molecule 1): Kirrel1<em1(IMPC)Mbp>/Kirrel1<+>
- Slc8a1 (solute carrier family 8 (sodium/calcium exchanger), member 1): Slc8a1<tm1Hssh>/Slc8a1<tm1Hssh> PMID:12754417
- Col27a1 (collagen, type XXVII, alpha 1): Col27a1<em1(IMPC)Mbp>/Col27a1<em1(IMPC)Mbp>; Col27a1<em1(IMPC)Mbp>/Col27a1<+>
- Pak4 (p21 (RAC1) activated kinase 4): Pak4<tm1Amin>/Pak4<tm1Amin> PMID:19464366
- Parva (parvin, alpha): Parva<tm1Ref>/Parva<tm1Ref> PMID:19798050
- Inf2 (inverted formin, FH2 and WH2 domain containing): Inf2<tm1.1(KOMP)Vlcg>/Inf2<tm1.1(KOMP)Vlcg> PMID:29309034
- Faf2 (Fas associated factor family member 2): Faf2<em1(IMPC)Mbp>/Faf2<+>
- Zwilch (zwilch kinetochore protein): Zwilch<tm1.1(KOMP)Vlcg>/Zwilch<tm1.1(KOMP)Vlcg>
- Adamts6 (ADAM metallopeptidase with thrombospondin type 1 motif 6): Adamts6<em1(IMPC)Mbp>/Adamts6<em1(IMPC)Mbp>
- Stim1 (stromal interaction molecule 1): Stim1<em1(IMPC)Mbp>/Stim1<+>; Stim1<em1(IMPC)Mbp>/Stim1<em1(IMPC)Mbp>
- Paxip1 (PAX interacting (with transcription-activation domain) protein 1): Paxip1<L5Jcs4>/Paxip1<L5Jcs4> PMID:18710940
- Vps4b (vacuolar protein sorting 4B): Vps4b<em1.1Nju>/Vps4b<em1.1Nju> PMID:33682352
- Fgfr2 (fibroblast growth factor receptor 2): Fgfr2<tm1Cxd>/Fgfr2<tm1Cxd> PMID:9435295
- Dnmt3b (DNA methyltransferase 3B): Dnmt3b<em1(IMPC)Mbp>/Dnmt3b<em1(IMPC)Mbp>
- Dll4 (delta like canonical Notch ligand 4): Dll4<tm1Jrt>/Dll4<+> PMID:15466159; Dll4<tm1Nwg>/Dll4<+> PMID:15520367
- Spint1 (serine protease inhibitor, Kunitz type 1): Spint1<tm1Hk>/Spint1<tm1Hk> PMID:15964823

Further genes annotated to more specific terms (78):
- Raf1 (Raf1 proto-oncogene, serine/threonine kinase)
- Exoc3l2 (exocyst complex component 3-like 2)
- Myh9 (myosin, heavy polypeptide 9, non-muscle)
- Palb2 (partner and localizer of BRCA2)
- Baiap2 (brain-specific angiogenesis inhibitor 1-associated protein 2)
- Llgl2 (LLGL2 scribble cell polarity complex component)
- Kifbp (kinesin family binding protein)
- Dlx3 (distal-less homeobox 3)
- Hgf (hepatocyte growth factor)
- Fbxl12 (F-box and leucine-rich repeat protein 12)
- Fzd5 (frizzled class receptor 5)
- Ssr2 (signal sequence receptor, beta)
- Synb (syncytin b)
- Cxadr (coxsackie virus and adenovirus receptor)
- Psph (phosphoserine phosphatase)
- Cirsr (corepressor of RBPJ and splicing regulator)
- Elavl1 (ELAV like RNA binding protein 1)
- Fzr1 (fizzy and cell division cycle 20 related 1)
- H13 (histocompatibility 13)
- Ctbp2 (C-terminal binding protein 2)
- Rictor (RPTOR independent companion of MTOR, complex 2)
- Ascl2 (achaete-scute family bHLH transcription factor 2)
- Sav1 (salvador family WW domain containing 1)
- Pkd2 (polycystin 2, transient receptor potential cation channel)
- Setd2 (SET domain containing 2)
- Ggnbp2 (gametogenetin binding protein 2)
- Chtop (chromatin target of PRMT1)
- Tal1 (T cell acute lymphocytic leukemia 1)
- Colgalt1 (collagen beta(1-O)galactosyltransferase 1)
- Apela (apelin receptor early endogenous ligand)
- Ubp1 (upstream binding protein 1)
- Hoxa13 (homeobox A13)
- Gcm1 (glial cells missing homolog 1)
- Rpgrip1l (Rpgrip1-like)
- Gjb2 (gap junction protein, beta 2)
- Cert1 (ceramide transporter 1)
- Ubr4 (ubiquitin protein ligase E3 component n-recognin 4)
- Dlc1 (deleted in liver cancer 1)
- Traf2 (TNF receptor-associated factor 2)
- Snx13 (sorting nexin 13)
- Setd5 (SET domain containing 5)
- Fryl (FRY like transcription coactivator)
- Ube2l3 (ubiquitin-conjugating enzyme E2L 3)
- Il10 (interleukin 10)
- Cdh1 (cadherin 1)
- Cfap53 (cilia and flagella associated protein 53)
- Pnpla6 (patatin-like phospholipase domain containing 6)
- Fbxw8 (F-box and WD-40 domain protein 8)
- Rspo3 (R-spondin 3)
- Hus1 (HUS1 checkpoint clamp component)
- Ccn1 (cellular communication network factor 1)
- Sdc4 (syndecan 4)
- Erg (ETS transcription factor)
- Dph3 (diphthamine biosynthesis 3)
- Map3k3 (mitogen-activated protein kinase kinase kinase 3)
- Ern1 (endoplasmic reticulum to nucleus signalling 1)
- Braf (B-Raf proto-oncogene, serine/threonine kinase)
- Med24 (mediator complex subunit 24)
- Syde1 (synapse defective 1, Rho GTPase, homolog 1 (C. elegans))
- Ccdc8 (coiled-coil domain containing 8)
- Numb (NUMB endocytic adaptor protein)
- Usp22 (ubiquitin specific peptidase 22)
- Wnk1 (WNK lysine deficient protein kinase 1)
- Wasf2 (WASP family, member 2)
- Etv2 (ets variant 2)
- Lama5 (laminin, alpha 5)
- Rgcc (regulator of cell cycle)
- Stk11 (serine/threonine kinase 11)
- Map2k1 (mitogen-activated protein kinase kinase 1)
- Senp1 (SUMO1/sentrin specific peptidase 1)
- Tjp1 (tight junction protein 1)
- Vhl (von Hippel-Lindau tumor suppressor)
- Nek9 (NIMA (never in mitosis gene a)-related expressed kinase 9)
- Pparg (peroxisome proliferator activated receptor gamma)
- Dlk1 (delta like non-canonical Notch ligand 1)
- Itgb1 (integrin beta 1 (fibronectin receptor beta))
- Atp11a (ATPase, class VI, type 11A)
- Rbpj (recombination signal binding protein for immunoglobulin kappa J region)

Phenotype: abnormal placenta vasculature
any structural anomaly of the vessels of the placenta
Identifier: MP:0003231
Synonyms: abnormal placental vasculature
Parent terms: is a abnormal blood vessel morphology; is a abnormal placenta morphology
Child terms with annotated genes: abnormal placental labyrinth vasculature morphology (96)
